GO term: renal system process
Species: Mus musculus
Database: Gene Ontology annotations
Description: An organ system process carried out by any of the organs or tissues of the renal system. The renal system maintains fluid balance, and contributes to electrolyte balance, acid/base balance, and disposal of nitrogenous waste products. In humans, the renal system comprises a pair of kidneys, a pair of ureters, urinary bladder, urethra, sphincter muscle and associated blood vessels; in other species, the renal system may comprise related structures (e.g., nephrocytes and malpighian tubules in Drosophila).
Identifier: GO:0003014
Synonyms: excretory system process
Parent terms: is a system process
Child terms with annotated genes: renal system process involved in regulation of systemic arterial blood pressure (9); renal water homeostasis (20); renal sodium ion transport (21); renal water transport (13); regulation of urine volume (31); micturition (14); renal absorption (57); renal filtration (21); renal tubular secretion (16)
Aspect: biological process
Evidence codes: IBA biological aspect of ancestor; IEA electronic annotation; IMP mutant phenotype; ISO sequence orthology

Genes annotated directly (16):
- Agt (angiotensinogen): involved in, ISO
- Bcl2 (B cell leukemia/lymphoma 2): acts upstream of or within, IMP (occurs in metanephros) PMID:8760259
- Bcr (BCR activator of RhoGEF and GTPase): acts upstream of or within, IMP PMID:7889565
- Bmp4 (bone morphogenetic protein 4): acts upstream of or within, IMP PMID:9268572
- Clcn5 (chloride channel, voltage-sensitive 5): involved in, IBA; ISO
- Lgmn (legumain): involved in, IMP PMID:21292981
- Mllt6 (myeloid/lymphoid or mixed-lineage leukemia; translocated to, 6): acts upstream of or within, IMP PMID:21546577
- Oit3 (oncoprotein induced transcript 3): acts upstream of or within, IMP PMID:22306318
- Pkn1 (protein kinase N1): acts upstream of or within, IMP PMID:23223530
- Prkrip1 (Prkr interacting protein 1 (IL11 inducible)): involved in, IEA; ISO
- Ptger3 (prostaglandin E receptor 3 (subtype EP3)): involved in, IEA
- Rrm2b (ribonucleotide reductase M2 B (TP53 inducible)): acts upstream of or within, IMP PMID:12858174
- Scnn1b (sodium channel, nonvoltage-gated 1 beta): acts upstream of or within, IMP PMID:28567665
- Slc25a23 (solute carrier family 25 (mitochondrial carrier; phosphate carrier), member 23): acts upstream of or within, IMP PMID:23344948
- Slc4a5 (solute carrier family 4, sodium bicarbonate cotransporter, member 5): acts upstream of or within, IMP PMID:22082831 | involved in, IBA
- Slc5a2 (solute carrier family 5 (sodium/glucose cotransporter), member 2): involved in, IEA

Further genes annotated to more specific terms (117):
- Mcam (melanoma cell adhesion molecule)
- Ang2 (angiogenin, ribonuclease A family, member 2)
- Itga3 (integrin alpha 3)
- Sulf2 (sulfatase 2)
- Gsn (gelsolin)
- Npr3 (natriuretic peptide receptor 3)
- Gnas (GNAS complex locus)
- Slc4a1 (solute carrier family 4 (anion exchanger), member 1)
- Has2 (hyaluronan synthase 2)
- Ednra (endothelin receptor type A)
- Trpv5 (transient receptor potential cation channel, subfamily V, member 5)
- Oxt (oxytocin)
- Slc12a3 (solute carrier family 12, member 3)
- Wfs1 (wolframin ER transmembrane glycoprotein)
- Atp6v1b1 (ATPase, H+ transporting, lysosomal V1 subunit B1)
- Adgrf5 (adhesion G protein-coupled receptor F5)
- Prkaca (protein kinase, cAMP dependent, catalytic, alpha)
- Nppb (natriuretic peptide type B)
- Xpnpep3 (X-prolyl aminopeptidase 3, mitochondrial)
- Piezo2 (piezo-type mechanosensitive ion channel component 2)
- Cldn16 (claudin 16)
- Aqp4 (aquaporin 4)
- Klhl3 (kelch-like 3)
- Gja5 (gap junction protein, alpha 5)
- Atp6v0a4 (ATPase, H+ transporting, lysosomal V0 subunit A4)
- Aqp2 (aquaporin 2)
- Agtr1a (angiotensin II receptor, type 1a)
- Psap (prosaposin)
- Avpr2 (arginine vasopressin receptor 2)
- Cul3 (cullin 3)
- Maged2 (MAGE family member D2)
- Umod (uromodulin)
- Uts2 (urotensin 2)
- Dab2 (disabled 2, mitogen-responsive phosphoprotein)
- Slc12a1 (solute carrier family 12, member 1)
- Guca2b (guanylate cyclase activator 2b)
- Comt (catechol-O-methyltransferase)
- Scn11a (sodium channel, voltage-gated, type XI, alpha)
- Btc (betacellulin, epidermal growth factor family member)
- Ctns (cystinosis, nephropathic)
- Inpp5k (inositol polyphosphate 5-phosphatase K)
- Ren1 (renin 1 structural)
- Tbc1d8b (TBC1 domain family, member 8B)
- Adcy6 (adenylate cyclase 6)
- Adrb2 (adrenergic receptor, beta 2)
- Aqp7 (aquaporin 7)
- Avp (arginine vasopressin)
- Aqp1 (aquaporin 1)
- Stk39 (serine/threonine kinase 39)
- Adm (adrenomedullin)
- Oxsr1 (oxidative-stress responsive 1)
- Rhpn2 (rhophilin, Rho GTPase binding protein 2)
- Ptger4 (prostaglandin E receptor 4 (subtype EP4))
- Pth (parathyroid hormone)
- Agtr2 (angiotensin II receptor, type 2)
- Uts2r (urotensin 2 receptor)
- Chrnb4 (cholinergic receptor, nicotinic, beta polypeptide 4)
- Edn1 (endothelin 1)
- Adgrf4 (adhesion G protein-coupled receptor F4)
- Fabp1 (fatty acid binding protein 1, liver)
- Trpv1 (transient receptor potential cation channel, subfamily V, member 1)
- Cln3 (CLN3 lysosomal/endosomal transmembrane protein, battenin)
- Kcnq1 (potassium voltage-gated channel, subfamily Q, member 1)
- Tacr1 (tachykinin receptor 1)
- Cacna1c (calcium channel, voltage-dependent, L type, alpha 1C subunit)
- Prkca (protein kinase C, alpha)
- Pth1r (parathyroid hormone 1 receptor)
- Ptger2 (prostaglandin E receptor 2 (subtype EP2))
- Cd2ap (CD2-associated protein)
- Gnai2 (G protein subunit alpha i2)
- Adm2 (adrenomedullin 2)
- Cldn13 (claudin 13)
- Nr3c2 (nuclear receptor subfamily 3, group C, member 2)
- Nherf1 (NHERF family PDZ scaffold protein 1)
- Wnk3 (WNK lysine deficient protein kinase 3)
- Wnk4 (WNK lysine deficient protein kinase 4)
- Ednrb (endothelin receptor type B)
- Slc15a2 (solute carrier family 15 (H+/peptide transporter), member 2)
- Slc5a4b (solute carrier family 5 (neutral amino acid transporters, system A), member 4b)
- Abcg3 (ATP binding cassette subfamily G member 3)
- Cldn19 (claudin 19)
- Myo1e (myosin IE)
- Akr1b1 (aldo-keto reductase family 1 member B)
- Oprl1 (opioid receptor-like 1)
- Slc6a18 (solute carrier family 6 (neurotransmitter transporter), member 18)
- Clcnkb (chloride channel, voltage-sensitive Kb)
- Drd2 (dopamine receptor D2)
- Akap11 (A kinase anchor protein 11)
- Tmem63c (transmembrane protein 63c)
- Ptger1 (prostaglandin E receptor 1 (subtype EP1))
- Jchain (immunoglobulin joining chain)
- Cyp2j5 (cytochrome P450, family 2, subfamily j, polypeptide 5)
- Ppp3ca (protein phosphatase 3, catalytic subunit, alpha isoform)
- Kcnj1 (potassium inwardly-rectifying channel, subfamily J, member 1)
- Aqp3 (aquaporin 3)
- Cldn4 (claudin 4)
- Hyal2 (hyaluronoglucosaminidase 2)
- Chrna3 (cholinergic receptor, nicotinic, alpha polypeptide 3)
- Cd34 (CD34 antigen)
- Kcnma1 (potassium large conductance calcium-activated channel, subfamily M, alpha member 1)
- Aqp6 (aquaporin 6)
- Chrnb2 (cholinergic receptor nicotinic beta 2 subunit)
- Chrna7 (cholinergic receptor, nicotinic, alpha polypeptide 7)
- Adora2a (adenosine A2a receptor)
- Sctr (secretin receptor)
- Kirrel1 (kirre like nephrin family adhesion molecule 1)
- Rhpn1 (rhophilin, Rho GTPase binding protein 1)
- Slc22a6 (solute carrier family 22 (organic anion transporter), member 6)
- Slc5a4a (solute carrier family 5, member 4a)
- Abcg2 (ATP binding cassette subfamily G member 2 (Junior blood group))
- Adrb1 (adrenergic receptor, beta 1)
- Sucnr1 (succinate receptor 1)
- Nfat5 (nuclear factor of activated T cells 5)
- Sulf1 (sulfatase 1)
- Hnf1a (HNF1 homeobox A)
- Slc5a1 (solute carrier family 5 (sodium/glucose cotransporter), member 1)
- Amn (amnionless)
